Organism: Canis lupus familiaris
Source: Gene Ontology annotations
Aspect: biological process
Evidence codes: IBA biological aspect of ancestor; IEA electronic annotation

Genes annotated directly (3):
- TLCD1 (TLC domain containing 1): involved in, IBA; IEA
- TLCD2 (TLC domain containing 2): involved in, IBA; IEA
- ANK3 (ankyrin 3): involved in, IEA

Further genes annotated to more specific terms (34):
- CAV3 (caveolin 3)
- CAV1 (caveolin 1)
- NSFL1C (NSFL1 cofactor)
- STX2 (syntaxin 2)
- CHMP5 (charged multivesicular body protein 5)
- HDAC3 (histone deacetylase 3)
- CHMP7 (charged multivesicular body protein 7)
- LEMD3 (LEM domain containing 3)
- SPAST (spastin)
- UBXN2B (UBX domain protein 2B)
- IQGAP1 (IQ motif containing GTPase activating protein 1)
- NLGN1 (neuroligin 1)
- NLGN2 (neuroligin 2)
- CHMP2B (charged multivesicular body protein 2B)
- LRCH4 (leucine rich repeats and calponin homology domain containing 4)
- DMKN (dermokine)
- BANF1
- LEMD2 (LEM domain nuclear envelope protein 2)
- CAV2 (caveolin 2)
- ANKLE2 (ankyrin repeat and LEM domain containing 2)
- REEP3 (receptor accessory protein 3)
- STX4 (syntaxin 4)
- ILK (integrin linked kinase)
- MAFB (MAF bZIP transcription factor B)
- UGCG (UDP-glucose ceramide glucosyltransferase)
- LRP4 (LDL receptor related protein 4)
- CHMP4A (charged multivesicular body protein 4A)
- CHMP4C (charged multivesicular body protein 4C)
- CHMP2A (charged multivesicular body protein 2A)
- LOC119865231 (UBX domain-containing protein 2A)
- PACSIN2 (protein kinase C and casein kinase substrate in neurons 2)
- CHMP3 (charged multivesicular body protein 3)
- CHMP4B (charged multivesicular body protein 4B)
- CHMP1A (charged multivesicular body protein 1A)

GO term: membrane assembly
The aggregation, arrangement and bonding together of a set of components to form a membrane.
Identifier: GO:0071709
Parent terms: is a cellular component assembly; is a membrane organization; part of membrane biogenesis
Child terms with annotated genes: membrane raft assembly (7); nuclear membrane reassembly (18); postsynaptic membrane assembly (3); presynaptic membrane assembly (3); cornified envelope assembly (6)
